microRNA set: DNA damage response, signal transduction by p53 class mediator resulting in transcription of p21 class mediator (GO:0006978)
Species: Rattus norvegicus
Database: miEAA, GO Annotations indirect mature

microRNAs (5):
rno-miR-30b-5p rno-miR-181a-5p rno-miR-30c-5p rno-miR-30a-5p rno-miR-34a-5p
